GO term: 8-oxo-dGDP phosphatase activity
Species: Escherichia coli K-12
Database: Gene Ontology annotations
Description: Catalysis of the reaction 8-oxo-dGDP + H2O = 8-oxo-dGMP + phosphate.
Identifier: GO:0044715
Parent terms: is a nucleoside diphosphate phosphatase activity
Aspect: molecular function
Evidence codes: IBA biological aspect of ancestor; IDA direct assay; IEA electronic annotation

Genes annotated directly (2):
- mutT (8-oxo-dGTP diphosphatase): enables, IDA PMID:15850400; IBA; IEA
- nudG (5-hydroxy-CTP diphosphatase): enables, IBA
